# Muscles

Organism: Mus musculus
Source: miEAA, miRWalk Organs mature

microRNAs (10):
- mmu-miR-100-3p
- mmu-miR-100-5p
- mmu-miR-125b-5p
- mmu-miR-128-3p
- mmu-miR-130a-3p
- mmu-miR-17-5p
- mmu-miR-206-3p
- mmu-miR-29a-3p
- mmu-miR-29b-3p
- mmu-miR-29c-3p
